Gene list: DUSP13
Species: Homo sapiens
Database: Harmonizome dataset DEPOD Substrates of Phosphatases
Description: dual specificity phosphatase 13. Members of the protein-tyrosine phosphatase superfamily cooperate with protein kinases to regulate cell proliferation and differentiation. This superfamily is separated into two families based on the substrate that is dephosphorylated. One family, the dual specificity phosphatases (DSPs) acts on both phosphotyrosine and phosphoserine/threonine residues. This gene encodes different but related DSP proteins through the use of non-overlapping open reading frames, alternate splicing, and presumed different transcription promoters. Expression of the distinct proteins from this gene has been found to be tissue specific and the proteins may be involved in postnatal development of specific tissues. A protein encoded by the upstream ORF was found in skeletal muscle, whereas the encoded protein from the downstream ORF was found only in testis. In mouse, a similar pattern of expression was found. Multiple alternatively spliced transcript variants were described, but the full-length sequence of only some were determined. [provided by RefSeq, Jul 2008] (NCBI Entrez Gene Database, 51207)
Link: http://www.koehn.embl.de/depod/showp.php?gene=DUSP13
Set type: phosphatase
Association: substrate-phosphatase associations from curation of literature and protein informatics databases
Measurement: association by data aggregation

Genes (1):
MBP
